# Human T-cell leukemia virus type 3

Organism: Homo sapiens
Source: Enrichr library Rare Diseases GeneRIF ARCHS4 Predictions
Set type: genes associated with a disease
Resource: https://www.ncbi.nlm.nih.gov/gene/about-generif

Genes (200):
ABCA7, ABTB1, ADAM8, ADCY7, ADGRE5, AKNA, ALOX5, ANXA11, AOAH, AP5B1, APBB1IP, APOBR, ARAP1, ARHGAP25, ARHGAP27, ARHGAP30, ARHGAP4, ARHGAP45, ARHGAP9, ARHGEF1, ARHGEF18, ARHGEF2, ARID5A, ARRB2, BCL3,
CARD11, CARMIL2, CCDC88B, CD4, CD53, CDC42SE1, CHST11, CORO1A, CORO7, CRTC2, CSF2RB, CSK, CTSS, CYTH1, CYTH4, DENND1C, DENND4B, DNM2, DOCK2, DOCK8, EFHD2, EHBP1L1, EHD1, ELF4, ELL,
EML3, ETS1, EVI2B, FBRS, FGD3, FGR, FMNL1, GAK, GBP2, GMIP, GNAI2, GPSM3, GRK2, GRK6, HCK, HCLS1, HELZ2, HLA-A, HLA-B, HLA-C, HLA-E, IKZF1, IL10RA, IL17RA, IL4R,
IRF1, IRF5, ISY1-RAB43, ITGAL, ITGAX, JAK3, KDM2A, KDM6B, KLF13, LAPTM5, LCP1, LCP2, LGALS9, LILRB2, LILRB3, LITAF, LRCH4, LSP1, LYN, MAN2B1, MAP3K3, MAPKAPK2, MCL1, MGAT1, MLLT6,
MOB3A, MX2, MYO1F, MYO1G, MYO9B, NADK, NBEAL2, NCF1, NCF1B, NCF1C, NCF2, NCKAP1L, NFAM1, NFKB2, NLRC5, NOD2, OGFR, OSCAR, PACS1, PARP10, PARVG, PIK3CD, PIK3R5, PILRA, PLCB2,
PLEKHO2, PPM1M, PPP1R18, PPP6R1, PREX1, PRKCD, PRMT2IP, PSD4, PTK2B, PTPN6, PTPRC, R3HDM4, RAB35, RAC2, RAPGEF1, RASA3, RASAL3, RASGRP2, RASSF5, RELB, RELT, RGS14, RHOG, RIN3, RNF166,
RPS6KA1, RUNX3, SASH3, SBNO2, SECTM1, SELPLG, SEPTIN9, SH3BP1, SHKBP1, SIPA1, SMAP2, SPI1, STAT5A, STAT5B, STAT6, STK40, STX11, STXBP2, SUN2, TAGAP, TAP1, TCIRG1, TEP1, TFEB, TGFB1,
THEMIS2, TLN1, TLR2, TLR8, TMC6, TMC8, TMEM127, TNFRSF14, TNFRSF1B, TNIP1, TRAF1, TRAPPC10, TRAPPC14, TRIM25, TYK2, TYMP, UBALD2, UNC13D, UNC93B1, VASP, VSIR, WAS, WIPF1, XPO6, ZDHHC18
